Gene set: positive regulation of guanylate cyclase activity
Species: Homo sapiens
Database: Harmonizome dataset GO Biological Process Annotations
Description: Any process that activates or increases the frequency, rate or extent of guanylate cyclase activity. (Gene Ontology, GO_0031284)
Link: http://amigo.geneontology.org/amigo/term/GO:0031284
Set type: biological process
Association: gene-biological process associations from curated gene annotations
Measurement: association by literature curation

Genes (11):
- ADORA2B (adenosine A2b receptor)
- GUCA1A (guanylate cyclase activator 1A)
- GUCA1B (guanylate cyclase activator 1B)
- GUCA1C (guanylate cyclase activator 1C)
- GUCA2A (guanylate cyclase activator 2A)
- GUCA2B (guanylate cyclase activator 2B)
- NOS1 (nitric oxide synthase 1)
- NOS2 (nitric oxide synthase 2)
- NOS3 (nitric oxide synthase 3)
- RCVRN (recoverin)
- RUNDC3A (RUN domain containing 3A)
